ANGPT1
Homo sapiens, Harmonizome dataset Pathway Commons Protein-Protein Interactions

angiopoietin 1. Angiopoietins are proteins with important roles in vascular development and angiogenesis. All angiopoietins bind with similar affinity to an endothelial cell-specific tyrosine-protein kinase receptor. The protein encoded by this gene is a secreted glycoprotein that activates the receptor by inducing its tyrosine phosphorylation. It plays a critical role in mediating reciprocal interactions between the endothelium and surrounding matrix and mesenchyme and inhibits endothelial permeability. The protein also contributes to blood vessel maturation and stability, and may be involved in early development of the heart. Alternative splicing results in multiple transcript variants encoding distinct isoforms.[provided by RefSeq, Dec 2010] (NCBI Entrez Gene Database, 284)

Link: http://www.ncbi.nlm.nih.gov/gene/284
Set type: interacting protein
Association: protein-protein associations from low-throughput or high-throughput protein-protein interaction data
Measurement: association by data aggregation

Genes (34):
ANGPT2, BMX, CRK, DOK2, FES, FN1, GRB14, GRB7, HRAS, ITGA5, KRAS, MAPK14, MAPK8, MMP2, NCK1, NFKB1, NRAS, PIK3C2A, PIK3C2B, PIK3C3, PIK3CA, PIK3CB, PIK3CD, PIK3CG, PIK3R1,
PIK3R2, PIK3R3, PLD2, PLG, PTPRB, RASA1, RELA, TEK, UBC
